Transcription factor: TRIM28 (tripartite motif containing 28)
Organism: Homo sapiens
Source: TFLink, small- and large-scale evidence (part 2 of 5)

Targets, continued:
C5orf47, CLK4, UBE2L6, MYH9, TRBV20-1, GTPBP2, OGFOD2, HEPHL1, SEC23B, HS6ST1, AKR1C1, VPS52, FAM135A, ADISSP, SP4, BSG, GLT1D1, ZSCAN29, PANK1, SUZ12, MGAT4A, SLC2A11, HSD17B4, MCUR1, TMEM63A,
TRAV13-2, ZNF704, ZNF670-ZNF695, CXorf65, ZBTB26, PCYT1A, PHACTR3, CNNM4, SWT1, UBE2I, ELOVL5, PRRG2, C3orf18, FZD8, NECTIN4, NXPH4, RBM46, PLIN3, PICALM, MUC3A, LRATD2, GPC2, YIF1A, EXOC6, IRX6,
TSPYL4, COLGALT2, HOXD11, ZNF750, DCTN1, TMEM151A, TASL, HSFY1, AKTIP, SYNPR, CENPQ, TMEM101, CHCHD1, TPRG1, STK10, ESS2, AIF1, SRPX2, NUDT22, PIGBOS1, TOMM20L, ISM2, ITPRIPL1, BBOF1, ZDHHC2,
ADAMTS7, TRAPPC6A, NFAM1, DGKZ, CMKLR2, SMKR1, ACADM, TRAV8-3, GPR27, PF4V1, DKK2, YEATS2, PCID2, PCMTD1, PRKAG1, EPN2, ANKRD6, SNAPC4, TECPR2, CLPTM1, C5orf46, KRTAP17-1, CCDC138, TAF1C, NEUROD1,
SNX29, URI1, RNFT1, NTRK3, ARMH4, RAPGEF4, USP29, SPDYA, SLC22A23, RHOBTB1, RUMY2, RBM43, HAUS6, BAZ1A, KMT2A, TRAJ6, TSPYL1, SFT2D2, WDR83, COG1, CD22, SKA2, PITPNA, JMJD6, NTNG1,
LIPT2, HLF, COLQ, HNMT, RPP30, RBM5, PNLIPRP1, NHLRC1, NTSR1, VDAC1, TMEM60, NRP1, YPEL1, CCDC192, ACBD4, NF2, C1orf21, RANBP17, GNB1, TMEM52B, PMEL, LORICRIN, KLHL32, FNBP4, GMEB2,
OVOL2, CROCC2, KAT6A, RPS15A, PPP1R12B, RFPL3, RBM42, ANGPT4, MED11, EPHA7, ATOSB, ZNF326, TSNAX-DISC1, GALNT17, TARBP2, ZBTB47, RPL26L1, B9D1, RNASEL, IPPK, GUCY1A2, EPB41L4A, SFRP2, B4GALNT4, SLC39A12,
CRIP3, RAD9A, AXL, MSH3, TOB1, AGT, NDST4, MGST2, RAB12, ITGA8, MOCOS, MAP1LC3B, LPP, SLC25A13, ACTL6A, ZNF700, NUDCD1, MIPEP, CATSPERE, ST14, XRCC1, HSD17B7, MTOR, FAM156A, PPIF,
MRPL50, SETMAR, EXOC3L4, GET3, FRY, DRC11, ARF1, ABCD1, KBTBD11, ZNF207, PREX2, COX15, C5orf67, C14orf132, MAGEB1, HOXD12, TGIF2-RAB5IF, IQGAP1, SRCIN1, FBXO42, RPL28, SPACA9, CASKIN2, ABHD1, THY1,
TUFT1, FBXO48, RAVER2, NSA2, RGL4, MAEA, TRMT2A, NOD1, SESTD1, FANCL, ARID2, DTX4, DGCR8, CEP43, KANK3, APOBEC3F, MSL1, NRIP3, SELENBP1, NBEAL2, SLC9A4, TMEM109, SFR1, SSTR3, HCFC1,
TIAL1, ZMYND11, KCNK4, ZBTB5, ZNF343, SDHC, TASP1, HTT, TIGD7, IFTAP, ZSCAN30, CRYGN, SMIM43, H6PD, ATP5MC1, TTLL7, CLEC2B, RRAGB, GXYLT2, LPIN3, USP19, SMCO2, SLC12A8, AKT2, RPGR,
CYP19A1, PACSIN1, ZBTB6, LILRB1, CLSTN1, SLC16A3, CDC25B, L3HYPDH, TEAD4, TUT1, NPAP1, AZI2, NABP1, CYP2F1, LRSAM1, ZFYVE21, C18orf32, TAFA2, ZDHHC3, STRA6, H1-6, EDEM1, EPB41, LDB1, PLA2G15,
RRAGA, SPATS2L, MTMR2, OGG1, FAM86C1P, GRIN2C, USH1G, PACS1, SEPTIN2, DCLK2, IRAK1BP1, DNASE1L2, LPAR6, SECTM1, POLE3, PSMB8, MAP7, CDC42, GADL1, AGRN, ADAR, COPZ2, SMARCA5, MERTK, NAA40,
PQBP1, CUL7, CD38, RAPGEF1, IPO13, ZNF804B, PYGB, MC4R, DCLRE1A, ATG4B, CLDN7, DDX56, DLAT, TPPP, LMBRD2, NDUFAF8, ESAM, NOTCH2, TMCC3, CACUL1, MRPL19, NR4A1, PITX1, TBCA, BHMT2,
ZNF653, LMX1A, PYCR3, ACBD3, ZC3H18, GPR171, IL12A, TSPAN6, KRABD4, SPCS2, GMCL1, PHB1, NDC80, XRCC4, MPHOSPH10, SH3GL3, UCK1, DENND10, C22orf46P, CIRSR, FBXO45, SRSF1, SEC31A, CFAP100, PRDM14,
CHRNA6, TBC1D10B, YWHAZ, CRACR2B, TP53BP1, RPS24, FOXN2, TMEM74B, SLC4A7, CYP7A1, SMCR8, AFG2B, HCN3, GLRA1, MIER2, FBXW9, TASOR, NOVA2, RBM11, ZNF48, ACTBL2, THSD1, AKAP9, SYNE2, C18orf54,
CCDC186, KCTD17, TTC33, EFCAB12, IGHMBP2, MAJIN, SLC9A5, SLC27A3, ZNF416, APOBEC3C, GPLD1, GMNN, CCND2, TCEANC, ACP1, RAD1, TERF1, DTL, FSD2, TDRD1, NECAP1, SRGAP3, PTP4A3, AKR7L, USP47,
ACAP2, BNC1, LTBR, ZPLD1, ZNF860, TSPAN13, GOLM2, CCDC63, COMT, FDFT1, ETF1, GDPGP1, CLASP1, UBC, FBLN2, CDYL2, MOXD1, FARSA, RXRA, PTPN2, DNAJC13, KLHL2, EMP1, CCSAP, STX8,
SQOR, ESPN, TIMM50, SCP2, TMEM169, GNAT2, CALM3, TSGA10, GLIS3, SLC30A2, NRIP1, BDP1, TREM1, OXCT1, SPNS2, KDM6B, EVA1A, CCDC18, ZNF771, SNURF, ANKIB1, MIOX, GPM6A, FAM81A, RUBCNL,
MGAT5B, CCDC7, NCKAP1, OR10P1, NASP, LGALS3BP, YWHAG, ENPP3, SAMD3, TRIM28, PSEN2, CENPA, AP1S2, ATG4D, ZNF888, TP73, NIF3L1, FIGN, WDR18, TMPRSS6, SNRNP48, PGRMC1, TTC28, LAT, SETD4,
LIF, CYP4V2, C17orf67, CALCB, SLC71A2, RELA, RFX3, AKR1C4, PGBD4, DDX24, PSEN1, PCDH11Y, DEF8, ETNPPL, SACK1G, TIMD4, ADORA2A, NXT2, ARK2N, DCD, UBXN10, METTL2B, NMNAT3, RIPK2, EME1,
SFPQ, TBC1D10A, TVP23C, SPOUT1, PRDM2, MXD4, CYGB, SFSWAP, TMEM225B, IDH1, ZNF766, FAM181A, MARCHF6, INCA1, ERICH1, EMSY, ZNF717, MT1X, BMP8A, ATF1, PARN, EBPL, KIF2C, EOMES, GSK3B,
SREK1IP1, ABHD4, BTK, IL9, NPAS3, POC5, SSR4, RNF212B, CNP, TRAM1, NEXN, CTAG2, NTN5, ZNF835, CHMP4C, ZFTA, IGFBP6, ANKS1B, ZNF420, SENP6, ABCA13, AKR1B1, WNT5B, N4BP2, PIP,
RASEF, ESRP2, ADARB1, CWC15, ST20, ALDH1A1, TCP1, ZC3H11D, KIF23, GAL3ST2, ALS2CL, MYO15B, CMPK2, GPC1, GSTM1, POC1B, CD86, PPP2R2A, RNF146, DUSP3, MCM2, BLOC1S4, SEC24D, TTC9C, SLC46A3,
ZBED3, ZNF106, OPN1SW, CCDC125, TAGAP, PTCHD4, ATL2, FAM193A, GTF2I, TMC7, ASPHD1, CCNE1, PPDPFL, DDHD1, RING1, CMPK1, NONO, CRACDL, KLHL7, NOL6, GCDH, NOTUM, JADE2, MED1, SLC30A3,
TRGV5, ZNF324, CCL19, CA8, HAS3, TMSB15A, PPFIA4, THEM4, NCAPD3, HOOK2, SPINK9, CGREF1, OR6Q1, MCM8, TNNI3, ZDHHC8, NDUFA6, TRIM67, CTU2, BAZ2A, SLFN12L, GFI1B, GCNT3, TNFRSF19, SPATA3,
OR10J3, SLIRP-OT1, SPC24, NCEH1, KLKB1, HIKESHI, TLR5, SLC67A1-AS, SNX7, SRA1, SNX17, COX20, BCAP29, ZNF540, NME9, DPP4, ESD, GPC5, CTNND1, TUBB, TRADD, DAAM2, PDIA6, GLE1, LRTM1,
TOR1AIP2, KDELR3, GRAMD1B, SLC10A5, DIPK1A, ANKRD27, SCCPDH, MT-ND1, CCL3, MARVELD3, YRDC, DFFA, FBXO30, DUSP18, MAP3K13, MSH4, GTF2H5, WBP2, PDE9A, GAB1, CHKB-CPT1B, GPR132, ENPP6, BCAN, GLI3,
SMIM30, SKIC3, AFF1, MTR, UBXN2B, POLR2D, SLC25A46, MS4A6E, ZNF655, PHF23, MIXL1, FAR2, NTN4, COL1A1, DBX2, HINFP, GMFB, TLL1, CLCN3, LYPD3, ZNF197, FMNL2, COLEC11, GDF15, RSAD1,
ANAPC7, GPI, TSPAN33, BAG6, PDE1C, CLK2, UNC93A, CYP27A1, TNFRSF13C, CYRIA, GCGR, DNAH2, SGCZ, TSPAN2, RPS27L, POLD3, H1-4, SLC15A3, ANKRD63, OXT, PIM3, PNKP, STX18, SCAP, ASH2L,
GGACT, NOS3, ISL2, MAP2K5, LMNB1, FAM120A, SUGP2, TTF1, PCOLCE2, TMEM40, SAXO4, HIPK2, IBA57, GPR139, UBXN1, PPM1F, SMAD3, POLR3G, DONSON, STPG1, MYNN, LRRC9, MAP4K2, PPP1R3G, PSRC1,
PROCR, ANK3, ARNT, IGLV3-16, RPS16, CCDC183, IMPA1, FBXL18, PHOX2A, AADAC, KCNQ1, GPR155, ANPEP, ATAD2, ATP6V1D, PATL2, USP17L24, ELP6, UTS2B, ZNF2, LDLRAD3, BRSK2, MSH5, GPX7, MTIF2,
MCOLN3, EFCAB13, MAPK9, CCNA1, OPRM1, MAGED2, MTFR2, SMIM26, RAD51AP2, ZZZ3, GGCT, ASCC1, EMP2, CCDC13, PARP12, ZNF18, UBAC2, ISX, TOP3A, PABIR3, ZCWPW2, ZNF775, FNDC8, OTOR, SKOR1,
SCYL1, PDE1B, NCOA1, POPDC1, C5AR2, ITGAX, MAD1L1, PCCB, TOMM70, KCNB2, POLR1A, CIAPIN1, ACBD7, OGDHL, CDH12, DNAJC30, ZNF613, GIGYF1, ZDHHC21, ERN2, NDE1, KHDRBS1, C5AR1, CDCA3, CXCL5,
KPNA4, ERLEC1, ABCC10, SLC45A1, HNRNPK, GBX1, PANO1, CLGN, APOC4, TPD52L3, MAP3K8, PPP6R1, SRSF3, TMEM14A, RPTN, C11orf21, HSPA8, HEXA, TLK2, TMEM212, NDUFS4, PEA15, TMEM256, ARFGEF2, PJVK,
HHIPL2, RFX1, PRND, CCDC85A, RAD23A, SLC39A1, GOLGA5, AAMP, ERH, SMARCA1, PNRC1, SLC6A17, MTRF1, EAF2, NACC1, NDUFS3, PRDM8, SH3GLB1, CAMSAP2, BNIP3, KIRREL1, TBC1D4, CPB2, ANKLE2, TIE1,
BABAM1, FRRS1, JUN, RHOD, ANKRD22, CSK, EPRS1, WDR33, ISLR2, ADPRHL1, PCDH15, FRZB, ZBTB9, IFT140, IGF2BP2, LYSET, CLCN6, KIAA0408, RNF225, DLEU1, SGO1, ENO3, FGD6, FUZ, FBXO46,
NEK9, STEAP2, GJC1, NOTCH2NLA, PGBD3, ATG9B, JUND, TEX13C, CUZD1, AQP6, TMEM210, SLC30A5, C11orf91, CCT3, ZNF619, RAB3GAP2, GDF1, ADGRF2P, C9orf72, SLC15A1, TPH2, MORN2, SHISAL2B, NAF1, MYG1,
GALNT2, LPAR3, NINJ1, CRB1, FAABTP, DHX36, CENPN, USP10, PSMG2, YJU2B, ZSCAN26, RPSA, PNMA3, MYLK3, S100A13, SUSD4, DDX46, UBE2D3, CBFA2T2, SLURP2, APLN, SPEM1, MKRN1, AIMP1, FBXW8,
RFXANK, CREB3, RAD51, SEMA6D, MRPS12, KRTAP5-5, ARL16, NANOS3, ATP1A4, ZNF142, NACC2, GTPBP4, TOP3B, SRRM2, PRMT6, GCNT2, PRKAG2, NAPA, L3MBTL2, FBXL7, VRK2, NUPR1, USP37, ARID5B, FKBP14,
USP44, FBP1, CUBN, SDAD1, GDF6, RUVBL1, PLCD3, MYO5C, C2CD3, TGFBR3L, CPLX3, MSH2, MMRN1, PHB2, ZNF799, NPDC1, SSX2IP, ZNG1C, PLK4, TKT, OOSP2, LOC112694756, GRSF1, MUC4, PIH1D2,
CSNK1E, RDH5, NT5E, MPO, TEX30, COL14A1, BST1, ZCCHC7, CCDC42, CLSTN3, ASAP3, PAX3, DHX29, SYNGR3, BCAR3, EEF2, AGAP5, ZAP70, PAX1, EIF3J, PRR23E, OFD1, IGLV3-32, MAP2K2, TBX20,
IFNLR1, FAM117A, B3GNT5, RAPH1, PRF1, COL28A1, NPEPPS, YWHAQ, THUMPD1, LAMA4, AFAP1L2, LINC02881, CCDC136, TRAT1, SLC41A3, OR1F1, NDUFA10, TRPM8, SLC43A2, H4C1, FBXL14, KRTAP9-8, SH2B3, ZFAND2A, HOXD10,
TDRD10, SMYD4, AP3M1, H2BC15, PPP4R4, DCAF17, MPP2, IRS2, EFNA1, DDX49, AHCY, PLGRKT, CCDC185, INHBA, RUNX2, RNF103, SLC43A1, C6orf118, DNAAF10, NFU1, TCF7L2, RXFP3, PRSS50, KLHL21, PIEZO2,
KHDC1, SYTL4, RWDD4, SLMAP, GTF2B, YY1AP1, HOXD3, CNKSR3, KSR2, LDHD, MAP3K3, SUCLG1, SNX27, TLCD4, TMEM18, RNMT, HSDL2, HEBP1, HCN1, GPRC5B, ANGPTL4, FES, ZNF358, CHRFAM7A, PTPRC,
MLNR, RSPO2, BCL2, MEI1, LILRB4, ALDOA, CLEC1A, NDUFA2, SLC44A1, STXBP3, POGLUT2, AAGAB, RANBP3L, H2AC21, NXF3, GNB5, PPARG, NPTN, CEBPG, ATP6V0A1, SPMAP2L, GRK6, AK1, PISD, RAB11FIP2,
TIPRL, KBTBD3, TRIM47, CLEC5A, HAUS5, PDIA3, DCAF12, THBD, DLEC1, THSD7A, CEP290, RSRC1, HDAC11, ATG9A, POLDIP2, PRPSAP2, ARIH2OS, ANKFY1, GALNTL6, LETM1, GNAS, ITGA6, EEA1, UBR2, PFDN4,
TREML1, PHOSPHO2, TFAP2D, LGALS1, RNF223, STK25, KCNQ4, NUP93, ZFHX2, ESRRG, IL10RA, HDX, TMEM191C, ZNF695, CRLS1, GNG12, ZFP82, CCDC116, KRTAP10-8, SRPK2, PLEKHF1, BCKDHB, ASB11, CNIH3, SYDE1,
RAB29, MBD5, COQ9, EPHA4, MAK16, LRP10, OVCA2, TRAJ22, GBA1, GUK1, ARMH3, AASDH, PALD1, NPAS4, RIGI, GTF2E1, ZNF157, LYL1, MTRR, DMBX1, PRKAR2A, TRMT112, NUTM2A, RNPEPL1, PRPF18,
CD14, MAT2B, SLC10A2, INO80, SF1, TXN, HMGXB3, EVI5L, CCDC38, UPP1, FOXI2, H3C1, SEL1L, CTHRC1, LGALSL, RORC, VWA1, RALGAPA2, RPP14, TRGJP, PGM5, EMX2, SLC19A1, RALBP1, CHID1,
HES4, PAX7, DCTPP1, GFOD2, DCT, ZNF607, CDC37, BHLHA9, C18orf63, ZNF556, INTS7, DTX1, ALK, XYLT1, SGIP1, FGF4, VCF2, SPRTN, OLFM1, PCDHGB4, SURF6, ACACA, TMEM94, RBMX, NR6A1,
KCNIP2, ST6GALNAC2, CRELD2, GALNT4, CHPF, PRXL2B, CDK5, MYBPC2, ITPKB, LRRFIP2, GTSE1, NUDT18, BFSP1, MCFD2, IRX2-DT, NUTM2D, ARHGEF4, FLVCR2, SLC22A15, EIF1AD, ARHGAP23, CLDN3, RPL9, NEDD1, ENOPH1,
TLK1, MRPS24, PPP1R2B, NOP9, OXA1L, WNT10B, MPZL3, DHX8, DDIT3, TF, UBTD1, PCDHGA9, UBA52, TBC1D25, ZNF606, TEX22, CXCL12, NAE1, MEF2D, ADAMTS16, NHS, CMBL, GPNMB, ZC3HC1, PRRT1B,
C11orf68, UNC93B1, DEFB119, CDKAL1, LIN7C, PAPOLB, SNAI3, PPP1R3A, LRRC20, PIN1, ZNF648, NECAB1, ANGPTL6, DUSP11, SEMA3G, UQCC6, DNAH11, NMT2, DTD1, KIF20B, LRRC31, HPS5, SHCBP1, ZKSCAN1, RDX,
KCNIP1, NKX6-1, GH2, PAWR, TM2D3, MTDH, RIN1, NDUFS2, SMIM11, ARHGAP4, DACH1, PCDHGA10, VPS26A, TMSB15B, TRAV5, USP17L23, CHKA, KBTBD2, PAPSS2, TRUB2, ZNF791, HNRNPA0, GIPR, BSCL2, LPAR1,
ATP5MK, MCTS1, CCNO, GTF2IRD2B, LDHC, PEX10, PPP1R13B, CLDN10, CCDC191, H2BC13, CIMIP2C, NCAPH2, GABPA, RPL23A, TIMM22, NEK5, PRR14L, BRF1, PIP5K1C, MLF2, COMMD3, CRK, CTTNBP2, PLRG1, TTLL3,
MVB12A, CPT2, ZNF346, STAMBP, DENND1A, OCM2, DDX11, ZNF568, ADAM9, CHSY3, VPS4A, NKAP, EHD2, CD274, IFT81, GLOD4, MCU, RBM4B, NEK10, RSL24D1, SPDEF, ASIC3, COQ8A, ACAP1, TRIM65,
STRN4, KRT14, PYGO1, HPRT1, WNT2B, ZNF385D, ZNF862, SCN1B, SRGAP2, TEX9, PWP1, GNL3, ASRGL1, POU4F2, ARL3, BIK, OTUD7A, RNF19B, TMEM154, RPL7L1, NFASC, PNOC, VRTN, TEKT1, FIZ1,
MNT, NEFH, PDE2A, PHACTR1, TMEM116, SORBS3, CIROZ, PRR15L, LYPD4, CHPF2, CBX4, WSCD1, C1QTNF4, RRP9, CASP8, DYRK3, TBCB, PROSER1, KIF18A, ANXA2, FAM24B, STARD13, AMZ1, NUMBL, UBE2F,
MOGS, PTPRD, PDLIM4, PDCD4, TTC7B, TMEM54, EFNA3, H2AZ2, SLCO5A1, SLC27A4, ARL13B, TNIK, WNT7B, PCSK9, TRIB1, PANK3, DALRD3, GOLGA7B, APOC2, SPRYD7, CD3D, LCP2, JPT1, TSPAN18, TP53,
SMOC2, AAK1, PLPP3, DHRS2, STK11IP, TMEM132B, ZBED11, ODAD1, CFAP97D2, POP4, EIF4A3, NACA, RASA4B, CCDC117, TDRD5, IARS1, AKAP10, DHRS3, PPP1R14C, GNPDA2, KLHDC8B, IL32, ELOVL1, NR2F1, TASOR2,
FAM220A, SLC30A1, GCG, ASIC4, NFATC4, ZC3H6, STX1A, PDIA5, LILRA2, PIGL, IL4R, S100B, ACTRT2, DDOST, FBXO21, GYPB, KPNA3, GYG2, RTN4RL1, CLDN15, TRIM15, ZFP14, PUM3, OPLAH, MED19,
DRD5, ZNF263, NPR3, KLHL11, GABRG3, NEK3, PAK3, HMOX2, EIF2B1, VAPB, GRINA, NUP107, NCBP1, FAM199X, ELOA2, MATN3, TUBA3D, TNFAIP1, MFN2, MARVELD1, DNAJB4, OTUB2, OR1D2, PAH, TULP4,
BOLA3, CRABP1, WDR77, MRPL49, TUBG2, LAMP1, RAB21, PSTPIP2, CDH3, CA2, TRIM7, TMSB4Y, MSANTD2, SLC24A3, ZNF580, TPI1, PITPNC1, NARF, MEIOC, ZNF644, SHISA2, GSPT2, ZNF721, CANT1, RTN4,
COMMD5, RPAIN, TIMCC, TM9SF4, ZBTB38, RBM47, TMEM234, TDRKH, IRGM, TANGO6, CCND1, C12orf56, APP, QRSL1, UTP14A, SPTB, JMJD8, SIX4, MACF1, TNRC18, ZNF414, RP2, PLEC, STARD3, PPP2R1A,
RAX, HMGN2, MMAB, F12, GABRP, RCE1, PTHLH, BRD10, RAB30, ZNF467, NMRK2, SMIM10L2A, RNF224, PTGDS, MDC1, SAMSN1, SMCO1, JAK1, SNTG2, TMEM204, DAPK3, LYPD1, GRK5, CLEC14A, SGSM3,
PGAM1, CSTB, MALT1, NMT1, DAB2IP, FAM186A, FUT9, B4GALT5, KHDRBS3, CAD, PCGF1, SCARB2, RAET1L, HIF3A, BDH1, SVBP, MAOA, C4orf46, HHEX, XXYLT1, TRAV8-1, TMEM233, ARRDC3, KIAA0513, TAF1B,
CTSL, CTDP1, DYNC1I1, TCF7, RAB19, ANKRD62, DKC1, SEMA3E, SPEM3, DLL1, STK17A, IKBKB, USPL1, KIFC2, GDF2, TMC1, GRM5, BRCA1, PRRT3, SLC2A8, XKR5, RPN2, ZFP28, SMIM7, CD180,
STAT6, CLDN14, LILRA1, ZNF282, ZNF148, NEK8, C1QL4, C1QA, DPP9, BEX3, ZNF688, CARINH, VRK1, TLR3, GFPT1, ATG13, RAB1A, TCAIM, ARL6IP1, CLPB, TRUB1, ARHGEF37, LIMA1, CPM, SHROOM1,
ATP6V0A4, CYP4F2, CRYBB1, CGRRF1, ENO4, ESR1, RAB4B, CENATAC, ZNF121, AMIGO2, MED16, TMEM184A, FCER2, SAMM50, GLIPR1L1, MRPL20, MISP, MRM3, PPP1R2C, PEPD, SUOX, CLN5, PPP1R3F, FBH1, PRNP,
PDCD1, EIF3K, CCT6B, CLPSL2, TRAF3, APOBEC3B, POU6F2, GSTO2, AGPAT4, CCDC149, NUP54, KIF5C, KCNJ6, GDF10, ZWILCH, E2F8, SMIM10L2B, TMEM231, CBLN3, ABCC3, ANO8, FN3KRP, SLC4A11, C2orf69, NME6,
MS4A12, ZNF597, HYAL3, PCDH7, SLC25A34, TRIM21, GSDME, CGGBP1, CD69, ANGPT1, RPH3AL, ATP13A1, CMTM1, TTC23, ZNF630, EFL1, GTF3C1, SAXO1, METTL8, MIIP, TM6SF2, LDHAL6A, SANBR, KCNA5, CTNND2,
HAND2, CNTD1, NAB2, POU4F1, ITPA, BAP1, KCTD10, NSFL1C, SCARF2, RPRM, PP2D1, AK6, ERBB4, LARP6, BLVRB, WIPF1, PPFIBP2, ORMDL3, AARSD1, C3orf52, TTR, GABPB1, PSMF1, NRDE2, CCDC82,
TADA1, THBS3, NRSN1, SLC35E3, FRMPD2, RIOK3, PEAK3, SEC61A2, TRIML1, NUDT13, ZMYM3, PTCD2, CLCC1, FBXO25, HSPB8, STIMATE, SCMH1, TMBIM1, DLX6, USP42, ARHGAP12, GBP4, ARHGEF40, MORC4, PIK3CA,
POTEM, RPS3, GDF3, MNDA, LRIG1, COPS2, NEMF, THBS2, ATAD1, HOXB9, MAIP1, NAP1L2, PSG1, MEX3C, TCAF2C, ZNF449, TIMM13, SLC16A1, ADIRF, F9, STAM, INPP4A, WASHC2A, CEACAM5, MTX1,
S100A7, ZNF511, SCG3, SURF1, NEIL1, ZNF551, ABCC12, PAAT, SUGP1, AATF, RYBP, HMBOX1, PRSS3, MAFG, RPUSD2, SERF1A, ICOSLG, PEG10, SNRPE, TDRD12, HOXA6, MED14, GEMIN2, STOML1, SRSF6,
FXYD2, SNAPC1, CSF1, LSMEM1, TRPV2, TCIRG1, NKX2-3, LY75, CAP2, TAF12, DEF6, COG7, CNMD, PGLYRP1, HOXA3, SLC24A5, SLC9C1, PRC1, WDR90, IFITM1, CYB561D2, COL6A1, LIN28B, SKAP2, PTBP2,
ADCY5, LHFPL4, BRIX1, LRRC8B, GAN, REEP6, MATN2, FNDC4, TM6SF1, F8A1, SCGB1A1, SUB1, ATP8B1, CHMP7, LDAH, MOV10L1, ASMTL, ZC3H12D, IL20RA, LHX8, NT5C2, YOD1, PSMD13, GPR88, SEPTIN1,
LTK, TSPAN14, H3-4, SP140, CPO, PHF20, TFRC, ST8SIA1, PTPN3, TREM2, BAG5, KCNT1, KLHL18, SLC39A14, UPRT, ZBTB7A, SLFN14, ZNRD2, CEP295NL, CERS3, CYP4F3, NUDC, COMMD4, TCF4, KCTD14,
ALG8, DOCK7, HEYL, TNFRSF10B, IFT172, P2RX1, PLD6, FBXW4, CMSS1, BIVM, REX1BD, BID, SPTBN4, SRRT, TMEM37, PLCH1, GAL3ST1, ZNF554, ANKRD26, DNAJC17, ZNF189, GANC, ATP5MJ, UBA5, SERPINB9,
RCN3, P2RX2, LRFN3, AGL, KCNC3, DIPK2A, RPS19, TSC22D4, POU5F2, KLHL6, RPP40, ZSWIM9, PDZRN4, NTAQ1, PKNOX1, ADCY4, LRRC14B, AGPAT2, INSYN1, CCDC85C, PROZ, FGF11, OSBP, KCTD2, ZNF37A,
EPDR1, SLC6A2, LARS2, RAD54L, TTC27, ETV4, KRT85, SERPINI1, PDP2, SERPINH1, PSMC6, RNF187, FJX1, IQCH, UFSP1, IQCF6, SMYD3, DTNBP1, ASXL1, TESPA1, B3GNT7, C19orf67, GNPAT, GNAI2, COX18,
ZNF337, EPN3, C6orf89, KCTD7, BCAP31, BRINP2, TFE3, KATNA1, OR52K1, TTC9B, GOLT1B, RPL5, KLHL31, KDM1A, HEY1, ACY3, IZUMO4, FLNB, SLC12A6, CLCN1, ACO2, S100A6, TMEM132D, ADAM18, USP40,
ACOX3, RCHY1, RASGRF2, CCL23, L1CAM, SEMA4G, DGKG, ASAP2, CAMKMT, HES6, DLG5, EFHD2, SLC18B1, ZNF674, SV2C, SAFB, PGM2, TEDC1, PPT1, FXYD4, SLX4, GPKOW, FZD7, ALG2, CTDSPL2,
ERAL1, AMN, OS9, C1orf174, ABLIM3, PKD1L2, NKX2-1, ARL6IP4, ZKSCAN3, OSGEPL1, ZNF71, TINF2, C1orf54, IFI6, CHRND, ZNF611, LUC7L, FANCD2, DYNC2I2, ADSL, RNF152, PARP11, POLR3H, GOLGA8A, PPM1J,
SLC4A8, HTR2B, NGLY1, NOL4, SLC25A2, COA3, RBP5, SBF1, THOC2, REV3L, RMND1, VPS41, TRBV7-3, PTX3, CFAP54, TRHR, MSR1, CLYBL, TRAV10, SLC20A1, TMEM254, GMPR, GPR158, SUN3, GCH1,
C14orf39, PSMA5, BECN1, B4GALT1, TRAPPC6B, SIRT6, MYC, MYL7, ADSS2, GSKIP, BUD23, ADAMTS10, CA9, DRC9, IQCN, ALKBH5, CIRBP, LRRFIP1, ATP5PB, NOX4, SCLT1, ADAMTS18, PHYHIP, ZNF296, ICAM5,
ANKRD52, IGFALS, NCK2, YLPM1, DMBT1, CFAP77, PLXNC1, PRKCB, HAUS7, PMM2, GET4, STXBP1, TFAP2A, CTSC, ARF6, UNC79, CBY1, MYOCD, CATSPERB, ZIC2, PPP1R11, HSCB, SIAH3, RBMXL2, LTBP3,
COX6A1, SPANXB1, DNAJC21, ANG, RECQL4, ACD, DAZL, DENND4B, RTEL1-TNFRSF6B, EPHX1, VILL, MOAP1, BANP, C2CD5, CUL4B, GIN1, RHOT2, PIP4K2A, WAC, KLF15, TRIM66, ZYG11B, C4orf17, LPIN1, BTBD18,
MMADHC, OPRK1, ELANE, ST3GAL3, ING1, WNT11, DPF3, ANKRD44, MTBP, OSBP2, UGGT2, MAP3K12, PCDHAC1, AMPD2, TRNT1, RBM48, OSTM1, HS3ST2, NIM1K, ARHGEF15, FAM110C, COMMD3-BMI1, RAB31, OR4K17, ABHD12B,
ZNF875, RRAS2, GALNT14, IMMT, SLA2, PRAM1, KYAT1, DNMT3B, CLSTN2, HDAC8, IQCE, SPAG9, BROX, TPD52L1, FAM216A, TMEM179B, UBE2C, AQP8, COQ6, RGS20, SPOCK3, FOXF1, RPS6KA4, SMU1, ECD,
PDCD11, FRMPD4, UBE2QL1, N4BP2L2, ALAD, EID1, S100A11, TINAGL1, TTC39A, SLC29A3, FAM20B, PCM1, SPNS1, URGCP-MRPS24, TSEN15, DNAH6, DUS1L, AKAP13, DEPDC5, TACR1, IGHV7-81, CNGB1, TEKTIP1, ATP9B, MPLKIP,
CCDC137, SLC17A6, WDFY1, ERAS, ACY1, RPL22L1, LMAN1, AMDHD2, KCNK10, DCUN1D3, TPST2, ASPNAT, ICE2, SLC2A6, ALG6, YTHDF1, ZNF839, BCAS1, TREX1, TP53BP2, PANX2, TNFSF12, IGSF9B, MRPL48, TBC1D12,
RRP1, EML5, SEPTIN11, GLUD1, NPTX2, CCDC107, RRAS, CYTL1, HMGN4, SLC16A8, KDM3B, HNRNPLL, MIGA1, APELA, HSPE1-MOB4, DCLK3, STAT1, MOK, DNMT3A, BICD1, SLCO1A2, PNPT1, RBBP8, PPP1R12A, ADIPOR2,
TRIM52, TBC1D22A, ILDR2, MLXIPL, DNAH9, CFAP97D1, CNPY2, COCH, COPRS, RGL2, CASTOR1, PIK3C2A, PER3, RBM34, CDC20B, ENKUR, YIPF4, FAM53A, CAMK1, ANGPTL8, SVIL, SHMT2, BORCS5, LY9, CDK5RAP1,
WDR59, HECTD1, HIF1A, RUBCN, ATOH8, UBA3, ANKRD28, CD72, HSPB1, CCL4, PIGQ, HIPK3, TTYH3, WDR35, FFAR3, PCNX4, TSPAN9, RSPO3, CABCOCO1, AKR1C3, CKS2, SLC23A2, PYROXD2, ANKRD55, CCER2,
ITGBL1, DPF1, DYNAP, EID3, ALPK1, HDHD5, PRMT1, MAB21L3, TDRP, NDUFV1, TRAJ17, ATXN7L1, PTRHD1, HOXD9, CARD10, PIP5K1B, CENPF, POU6F1, TSEN54, MBNL2, PLCB2, HEXD, UTP23, SULT2B1, NCBP2L,
TNFSF11, DCAF15, TJP3, CREB3L4, RGS19, PNN, COPA, PHKB, RNF38, TCTA, FGD4, BSX, AURKB, SLC35A4, NQO2, EPB41L4B, ADCY2, RGPD4, CALCRL, DSG2, PAM16, PCDHGC3, TP63, NDNF, CHERP,
ARSJ, LLGL2, SORBS2, METTL23, SLC9A8, NWD2, USP25, BICDL1, TANGO2, PFN1, TTLL9, PCSK1N, FRMD1, ARHGAP11A, WNT2, SLC33A1, SLC71A3P, POU2F2, BCL6B, SAG, RNF150, GP1BB, CDC42EP4, P4HB, WDR76,
TPSG1, SLC38A3, ETV1, PPM1G, LILRA4, TXNDC5, SRCAP, DGCR2, KRT76, APBB1IP, RAB5B, HPF1, PDS5B, TRAV8-6, RRP8, ACCS, TCEA1, YAE1, HSPA1L, TTC1, CYB5R3, GLIPR1L2, POU3F3, KCTD12, TTC5,
NOTO, ZNF226, LRRC3C, CHGB, TIMM17A, FHIP2B, DUSP10, IFT52, PDE6H, ARHGAP19, FNDC10, ZFPM1, TACC3, WBP11, LTN1, KLF6, TAP1, GCM2, ZNF33A, RAC1, TMEM71, SH3GL2, OST4, UBE2L3, LMO4,
ZNF445, FBRS, PGM1, HMGCR, TSHZ2, NT5C3B, TEAD1, DENND6B, MILR1, CDKN2D, LINGO1, STEEP1, CDR2, MAPK8IP2, WARS2, CCL28, CSKMT, INSRR, ADGRL4, CDKN1B, SCIMP, GFRA3, SLCO4A1, SAC3D1, CREBBP,
C9orf78, CTF1, SDC4, MGP, KIAA0825, SSBP3, MRPS33, MEIG1, HSDL1, C5orf24, TMC6, PROX1, GNG2, ICE1, CNTNAP4, CACNG7, HM13, RHBDF1, HEATR4, AKR7A2, STARD7, MYB, MAML3, LMLN, NDEL1,
SH2D2A, CAPN2, ASB6, APEX1, PEX16, WBP4, RBAK, PHF1, LOXHD1, MBL2, VWA3B, HAX1, TMED7, PMP22, RABGAP1L, CRYGB, TMEM119, LIM2, TRIM25, FAM120B, UBE2S, SPP2, TRAK1, SEMA5A, RBM41,
ABHD3, CITED2, HTR7, CHM, SELENOV, ECH1, NCDN, RLIM, MT-CYB, CLXN, CNOT7, GPR12, LYNX1, RGL3, GLRX2, RTN3, ZNF497, CNIH2, GIMAP2, PRICKLE4, CISD2, PPAT, STAG2, FSTL1, TEAD3,
MYO5A, RORA, ISOC1, RIT1, RALGAPA1, PDLIM7, LCN12, APOE, NEK6, APLP1, CCNY, ZNF623, TBCK, CDC14B, DLX4, SLC35F2, DNAJC9, KCNJ11, TKFC, ZNF7, OPTN, PREB, IQGAP2, NIP7, ARSK,
CT45A1, GDE1, NT5M, PCOLCE, GLB1, LNX1, GATM, WWOX, SENP3-EIF4A1, ELK3, MAG, NDUFA7, H2BC12, KCNJ4, ZRSR2, CDH5, PPP3CB, OGFRL1, PGAP2, MPZL2, SIGMAR1, SRSF7, ADAM11, VGLL3, PAAF1,
IL1RN, ERAP1, TMEM223, LEPROT, ARNT2, GPR84, DMWD, FOXC2, MAPRE1, P2RX5, KIF3A, MSANTD1, MRPL51, NEUROG2, RUFY2, PHF10, PALM2AKAP2, SKI, ZNF649, CFAP95, CDH26, SMPDL3A, DDX17, FAM162B, ZIC3,
LETMD1, SDE2, TMEM87A, TYRO3, H2BC1, DCTN5, CCDC160, ARL2BP, ABAT, ZNHIT3, RNF130, RNASEH2C, RAB14, XYLB, ARHGAP17, CORO1C, CTCF, GDA, PHPT1, KLHL25, RARA, TRNAU1AP, ANKRD36B, NIFK, PIK3IP1,
HLX, UPK3A, OR14A16, CXorf38, POFUT3, AFF4, TRAF4, ATAD3B, SSPN, ZDHHC20, KRABD2, COQ10B, MCM9, ADPRH, H2AX, EARS2, FSTL5, TMEM151B, NBL1, FANCG, DNALI1, TICAM1, CSGALNACT1, ATRN, PCNX2,
SLAMF7, TLE4, HERPUD2, TSPAN12, PSIP1, MXD1, XRRA1, BDNF, PLD2, TCP11L1, TUSC1, LHX9, MRPL14, LBX2, RASA1, SMIM17, NTS, WFIKKN1, FCGR1BP, CYP2E1, SVOPL, PHLDA1, BEST1, P3H4, ABCB1,
C19orf25, NCAPG, TEX55, CD2AP, MISO1, UBL4A, FBXO7, CCK, CTDSP1, POLR2B, LGMN, SDSL, TFR2, TAFA5, PRKAR1B, ELOVL6, GLIS2, JAZF1, CCDC47, LAMP2, SACK1D, YAP1, C14orf119, DEPP1, EXTL3,
MEAK7, SLC9A3, DIP2C, INSR, SLC2A4RG, CHML, FUCA2, HOXB4, PEDS1-UBE2V1, TATDN3, KLF2, ALS2, TMEM208, UBN2, PHKG2, KRTAP2-3, GPRASP1, UTS2R, NANS, MED7, DIMT1, IPCEF1, IRF2BPL, NFS1, STK24,
TLE1, ALDH4A1, SHANK2, TEF, SCNM1, ZNF93, RAB38, ARGLU1, TMEM92, TMPRSS2, TPX2, SMAD5, REG1B, REXO1, ATG14, DCTN3, COL13A1, LRRC63, UVRAG, KCNC4, EPHA3, FRAT1, KRTAP12-2, ACAA2, PAXBP1,
TRIM24, ZNF584, MMD, GABARAPL1, LINC02961, CSNK1D, PDP1, RPL27, C2orf72, C6orf136, ANKRD30B, FADS3, GPRASP2, CPT1B, STX11, KCND1, TENT5C, PKN1, CPT1C, TRPM7, COL9A3, WDR62, SHC1, CHRNA3, HDAC5,
BPTF, PSTK, NFKB2, C2orf81, MYO18B, MAPK1, ASNSD1, UTP20, CD99L2, ZNF710, NSUN3, SMARCD1, CDPF1, RBM45, ETDC, SLC4A10, ATP1B3, ITGB6, DCK, CRIPT, PA2G4, E2F4, MAST3, DNAI3, PLEKHA7,
THAP6, BCL2L10, ANKRD30A, SCAF4, CHCHD6, USP11, STOML2, RC3H2, PLA2G12A, MEF2A, ZSWIM8, TAF15, C20orf203, ANKRD45, SPPL2A, CAMK2D, CNOT4, SLFN12, CTAG1A, OSTF1, SHISA9, FTO, ADAM33, SGK2, ATF4,
C9orf43, MALRD1, ACTR5, GNG3, NIPAL2, IFRD1, PRDM12, ADAD2, DHRS13, PRDM9, JUP, YME1L1, KLHL28, FKBP1C, GALNT18, PTGER3, METAP1D, BACE1, ONECUT3, P4HA2, CLIC1, PDE4A, PCYOX1L, EOLA2, NFIX,
BNIP1, SMG7, CHRNA1, APLNR, BORCS7-ASMT, SOX5, SLC25A32, PREX1, ANAPC2, CT45A7, PHKA2, MAP4K1, TMEM44, MTUS1, PASK, CRELD1, PAEP, CARMIL1, UBE2N, POLR3F, IRF1, ERP44, CRCP, CRHR1, ACAA1,
ZMYM5, GFOD1, TEX2, DPP8, NR2E1, CROCC, SEPTIN10, LCA5L, AGO2, SPATA16, HPGDS, LIPM, LMAN1L, PPIL2, GSAP, CENPS-CORT, HSPA6, NEU3, NHSL3, TOM1L1, SLC9B2, C1QBP, ELOA, SCRN2, CYB561A3,
STIP1, SH3BP5L, PDE8A, GSC, TFDP2, GBA2, DPYSL4, C1QTNF12, RABGAP1, PTDSS2, GPR63, RSAD2, CCR7, ABCB9, PMM1, SDC3, CC2D1B, MAPK7, EXOSC7, SIRT5, SLC26A6, ZXDB, CDK8, XPO6, DIP2B,
UQCC3, INHBE, LAS1L, DLK1, CFAP300, OBSL1, NICOL1, NUDT1, CLSPN, ZPBP, DARS2, ZNF229, TXLNG, KCNK13, CLEC2D, MCAT, PBK, LRIG2, MARCHF5, HIBADH, CALCOCO2, STK36, JPH1, GCC1, C11orf71,
ANKRD35, LRP8, SSTR5, OTUD6A, C21orf58, TDRD6, WFDC1, PRSS12, GEMIN7, SLC22A3, SRMS, SUMO3, HOXB3, ICAM3, CFL1, RPS10-NUDT3, SIPA1L2, DHX9, CSNK2A1, TTC14, PDF, RGP1, MYO19, PKN3, PPP2R5B,
DTWD1, FAM181B, MCTP2, FNIP2, SOX12, SATL1, FOXN1, WDSUB1, SLX9, DHX38, LOX, TMEM229B, IL18R1, TXNL4A, LUC7L2, FGL2, CHD6, DOK1, FSCN3, CELF6, MALL, SPIC, SUMF2, NBEAL1, FITM1,
CLK1, PTGES3, FLNA, ARMCX5, IRAK3, TRIM59, PCED1B, DYRK1B, ZBTB4, LEFTY1, TYMS, FCGR3B, AXDND1, MEIKIN, C11orf98, DYDC1, SLC12A1, CAMK4, NUP88, KCNMB3, EEF1E1-BLOC1S5, SMPD4, KIF2A, MYOD1, EIF3D,
RIC8B, ZNF174, ZXDC, PDAP1, STOX2, CEP131, FZD1, DENND4C, BCL9L, TTL, PNRC2, CALCOCO1, LIG4, DENND2A, PSMD7, RTBDN, POLR2G, JMY, PCP4L1, CSF1R, VSTM2A, SH3PXD2B, TP53I11, SNCG, ARPC1A,
LPA, SAMD4A, TENM1, H1-8, CLEC2A, TRAPPC8, CDH18, VAV3, IMMP2L, C2CD2, GATAD2A, MTCP1, RARRES1, NUP205, TMEM273, NMU, CEP68, NAT14, ZNF319, GRK4, PRKD1, LOXL3, CDKN2AIP, COBL, POR,
USHBP1, XPO7, PRSS23, ZHX2, ZNF787, INPPL1, BAIAP3, POLI, BTBD7, GFY, DEDD, DCST2, SYT9, CYP46A1, SYCE1L, RASSF1, EDEM3, RTKN, GAR1, RNF182, RPL35A, SRXN1, POLR2L, RTCA, TLE6,
KPNA6, CWC27, TMEM9, ANAPC10, NAA60, CRYAA, FCN1, KLHL22, SCUBE1, TPTE, ZNF738, ALDH1A3, TMEM258, BCO2, KIF26B, NECAP2, LDLR, GPX3, CNNM3, DRG2, GJA8, CCL24, PRCC, NDUFB9, RNASE11,
CDCA2, EPHA10, GGH, TMPRSS11B, ZNF558, RCAN1, PWP2, FGF3, KCNB1, TRPT1, SCNN1G, IL12RB1, REPS1, CCDC28A, MESD, TMEM8B, TM9SF3, ZNF667, CMKLR1, PLAAT5, GMNC, C1orf74, UBA1, DTX3L, ARL6IP6
